Pigment cell
Homo sapiens, miEAA, Published cell specific mature

microRNAs (3):
hsa-miR-500b-3p, hsa-miR-1301-3p, hsa-miR-211-5p
